Sertoli cell proliferation
Homo sapiens, miEAA, miRPathDB GO Biological process mature

microRNAs (1):
- hsa-miR-214-3p
